DrugBank Drug Targets
Organism: Homo sapiens
Source: Harmonizome
Sets of proteins targeted by drugs by manual literature curation

## Adenosine-5'-Diphosphate Monothiophosphate
Genes: BCKDK, BST1, SYN1

## (7S)-2-(2-aminopyrimidin-4-yl)-7-(2-fluoroethyl)-1,5,6,7-tetrahydro-4H-pyrrolo[3,2-c]pyridin-4-one
Genes: GSK3B

## Virginiamycin factor S1
Genes: RPL37

## 5--Monophosphate-9-Beta-D-Ribofuranosyl Xanthine
Genes: ATIC, HPRT1

## D-Methionine
An optically active form of methionine having D-configuration. (Chemical Entities of Biological Interest Ontology, CHEBI_16867)
Genes: METAP2

## 99mTc-14 F7 Mab
Genes: ST3GAL5

## ethyl 3-[(E)-2-amino-1-cyanoethenyl]-6,7-dichloro-1-methyl-1H-indole-2-carboxylate
Genes: CLK1, CLK3

## 7-Hydroxy-2-Oxo-Chromene-3-Carboxylic Acid Ethyl Ester
Genes: MIF

## methyl (3S)-3-[(tert-butoxycarbonyl)amino]-4-oxopentanoate
Genes: CASP3

## Coa-S-Trimethylene-Acetyl-Tryptamine
Genes: AANAT

## 5-(HEXAHYDRO-2-OXO-1H-THIENO[3,4-D]IMIDAZOL-6-YL)PENTANAL
Genes: PC

## 1-[(2S)-4-(5-phenyl-1H-pyrazolo[3,4-b]pyridin-4-yl)morpholin-2-yl]methanamine
Genes: CHEK1

## 1-[(2-NITROPHENYL)SULFONYL]-1H-PYRROLO[3,2-B]PYRIDINE-6-CARBOXAMIDE
Genes: MET

## 5-HYDROXY-3-[(1R)-1-(1H-PYRROL-2-YL)ETHYL]-2H-INDOL-2-ONE
Genes: PDPK1

## 3,5-Dimethyl-1-(3-Nitrophenyl)-1h-Pyrazole-4-Carboxylic Acid Ethyl Ester
Genes: PDE4B, PDE4D

## 4-(5-phenyl-1H-pyrrolo[2,3-b]pyridin-3-yl)benzoic acid
Genes: SGK1

## Zinc Substituted Heme C
Genes: CYCS

## {4-[2-BENZYL-3-METHOXY-2-(METHOXYCARBONYL)-3-OXOPROPYL]PHENYL}SULFAMIC ACID
Genes: PTPRB

## Adenosine-5'-[Beta, Gamma-Methylene]Triphosphate
Genes: ATP2A1, INSR, KIF1A, PDXK, PGK1

## 3-[[(METHYLAMINO)SULFONYL]AMINO]-2-OXO-6-PHENYL-N-[3,3,3-TRIFLUORO-1-(1-METHYLETHYL)-2-OXOPHENYL]-1(2H)-PYRIDINE ACETAMIDE
Genes: CELA1

## Interferon alfa-n3
Genes: IFNAR1, IFNAR2

## N-Butyl-N'-Hydroxyguanidine
Genes: NOS1

## Nor-N-Omega-Hydroxy-L-Arginine
Genes: ARG1

## N-hydroxy-5-[(3-phenyl-5,6-dihydroimidazo[1,2-a]pyrazin-7(8H)-yl)carbonyl]thiophene-2-carboxamide
Genes: HDAC4

## (3AS,4R,9BR)-4-(4-HYDROXYPHENYL)-1,2,3,3A,4,9B-HEXAHYDROCYCLOPENTA[C]CHROMEN-9-OL
Genes: ESR1

## 4-(2,4-Dimethyl-Thiazol-5-Yl)-Pyrimidin-2-Yl]-(4-Trifluoromethyl-Phenyl)-Amine
Genes: CCNA2

## Dihomo-gamma-linolenic acid
Genes: FABP7, PTGS1, PTGS2

## 1-{2-[2-(2-Methoxyethoxy)Ethoxy]Ethoxy}-4-(1,1,3,3-Tetramethylbutyl)Benzene
Genes: PLA2G2A, TTPA

## 6-(2,5-Dimethoxy-Benzyl)-5-Methyl-Pyrido[2,3-D]Pyrimidine-2,4-Diamine
Genes: DHFR

## (2R)-1-(2,6-dimethylphenoxy)propan-2-amine
Genes: PLAU

